Organism: Homo sapiens
Source: ChEA3 tissue library, lung
Content: genes co-expressed with the factor in samples of this tissue

Co-expressed genes (300):
RP11-274B21.13 ENPP7P4 BP-2171C21.2 KRT8P47 KRT18P60 FAM74A3 XX-FW81066F1.2 CTC-312O10.2 RP11-84A14.6 AC007272.3 RP11-508N22.9 DEFB109B FXYD6-FXYD2 GPR79P RP11-741G21.1 CYP4A26P BCRP1 RP13-210D15.4 CLDN34 CTD-2285G11.1 OR6U2P RP11-100G15.12 RP11-481L19.3 RP11-402G3.5 AC131097.4
OR5BK1P RP11-481L19.2 RPL23AP34 RP11-403I13.9 LGALS9DP HCG22 AC010642.2 RP11-131M6.1 GRIFIN MRPL35P3 RP11-672F9.1 RP13-228J13.10 CTC-250P20.2 FAM25BP NIPA2P1 RP11-586K12.13 ENPP7P5 MED28P8 CCL27 OR5E1P OR8T1P RP1-172H20.4 OR10AB1P IFITM4P PTP4A1P6
TRIM26BP OR52H2P ACSM5P1 AC073464.7 OR5BT1P RP5-937E21.8 RP11-403I13.4 CCDC196 RP11-690I21.3 RP11-727A23.8 BMS1P21 AC055876.1 RP3-511B24.5 GPAA1P1 RP11-848G14.2 REG3G FAM25A PFN1P4 RP11-613H2.1 ULK4P2 AC009120.3 SPINK7 OR2A42 RP11-15B24.3 OR7E101P
AC005779.2 RP11-303G3.6 FAM238A RP11-1281K21.2 ANKRD62P1 PDZK1P1 AC004381.8 RP13-210D15.9 COX7BP2 RP11-477J21.2 NUP210P3 CYP2G1P RP5-1173I20.1 GS1-124K5.8 ENPP7P7 CR848007.2 AL450992.6 OR52V1P AC007283.4 GOLGA8M RP11-644F5.15 OR2A1 OR5BA1P OOSP1 BMS1P3
RP11-141C7.2 OR6E1P RP11-113C12.4 RP11-576N17.3 PGBD4P3 BMS1P7 AQP2 RP11-23J9.7 SIGLEC22P RP11-166N6.3 SNX18P26 RP11-346J10.2 RHOXF1P1 ETDB AGAP13P PLGLA SPATA20P1 RP11-403P17.5 RP11-382B18.5 CDRT15 RP13-644M16.4 AC090774.2 C14orf180 RP11-368M16.7 RP11-192N10.2
CSPG4P5 UGT2B10 AC213203.1 UBE2L2 RP11-250H24.2 RP11-605P22.1 RP11-231C14.6 RP11-645C24.4 AC018804.6 AC093063.2 MYH7 AC073135.8 CICP6 PFN1P6 RP11-106M3.2 PCBP2P1 VENTXP6 RP11-343C2.9 LY6L YTHDF3 RP11-506K19.1 RP11-157L3.6 RP11-343C2.7 RP11-402G3.3 FAM151A
HMGN2P28 BMS1P4 PPP1R2P4 RP11-182J1.14 RP11-686G8.1 RNF2P1 CTD-2649C14.1 RBBP4P2 TAS2R12P PFN1P8 RP11-551L14.8 OR56B4 DPYS LINC02881 RSU1P3 TSSK2 RP11-369J21.13 RNF186 DPPA2P4 RP11-266K4.1 PLGLB2 RP11-322N21.2 RP11-505K9.4 ADAM21 TSSK1B
PDE4DIPP4 RP11-752G15.4 AC243587.1 HMGN2P5 RP11-123K3.4 RP11-697N18.3 RP11-23J9.6 PFN1P3 TDH TUBA3E CCDC150P1 RP4-665N4.4 CTC-527H23.1 ANKRD20A17P PARGP1 DEFB109A SMURF2P1 RNASE2 IGHE RP11-346M5.1 KRTAP5-2 RP11-702H23.2 RP11-986G18.3 ZNF512 SULT1A3
RP11-392E22.5 MBL3P CTD-2313N18.7 ACKR5 ZNF705A MRPS6P2 AC114737.3 WASHC2FP RP11-1280N14.3 ANKRD18CP RP11-184J23.2 HNRNPA1P62 RP11-440I14.4 RP11-340E6.1 RNASE3 AC018735.1 RP11-795F19.5 AC005041.11 RP11-404P21.9 RPS21P4 HCG27 LAP3 GKN3P ESRRAP2 SMIM10L2B
RPL23AP51 AC007875.2 AP005242.1 C5orf67 FDPSP7 CLCP1 HMGN2P38 TUBA3D CYP4F25P AL365273.1 RP11-213G2.1 RP4-614O4.11 IMPA1P1 UBE2Q2P11 RP11-1305N21.3 FAM91A1 BPIFB9P CD99P1 CSPG4P13 RP11-206L10.8 AC007389.1 AC023908.1 AC027682.1 DEFB109D AC144568.4
DPPA2P3 RP11-74M13.5 CSNK2A3 ULK4P3 IRF5P1 HMGN2P35 RP11-50E11.2 VPS11 CTD-2547E10.6 RP11-342A23.1 ZP3RP PCBP2 CDRT15P1 CLEC19A RP11-295P9.13 ZBTB45P1 RP11-211N8.3 OR56A7P RP11-322E11.6 ULK4P1 RP13-33H18.1 TMED11P GCSHP3 KIAA0040 RP11-815J4.6
TRGV1 GPR146 NCAPGP2 GJA9 AGAP10P FOXS1 UGT2B17 BMS1P2 FBP2 OR2A4 AC005822.1 AC010547.9 BTNL10P PPIEL ZDHHC4P1 HSD3BP5 ENDOU CYP4F2 NUTF2P3 BP-2189O9.2 TMED6 LGALS17A RP11-495P10.10 RP11-192I24.1 RP11-111F5.5

Transcription factor: NR2E3 (nuclear receptor subfamily 2 group E member 3)
